dihydrolipoamide branched chain acyltransferase activity
Dictyostelium discoideum, Gene Ontology annotations

Catalysis of the reaction: N(6)-[(R)-dihydrolipoyl]-L-lysyl-[protein] + 2-methylpropanoyl-CoA = N(6)-[(R)-S(8)-2-methylpropanoyldihydrolipoyl]-L-lysyl-[protein] + CoA. In addition to transferring the 2-methylpropanoyl group when acting on the oxoacid corresponding with valine, this activity also transfers the 3-methylbutanoyl and S-2-methylbutanoyl groups when acting on the oxo acids corresponding with leucine and isoleucine.

Identifier: GO:0043754
Synonyms: dihydrolipoamide branched chain transacylase activity; enzyme-dihydrolipoyllysine:2-methylpropanoyl-CoA S-(2-methylpropanoyl)transferase activity
Parent terms: is a acyltransferase activity, transferring groups other than amino-acyl groups
Aspect: molecular function
Evidence codes: IBA biological aspect of ancestor; IEA electronic annotation

Genes annotated directly (1):
- bkdC (branched-chain alpha-keto acid dehydrogenase E2 component): enables, IEA; IBA
